microRNA set: Id4
Species: Mus musculus
Database: miEAA, miRTarBase mature

microRNAs (2):
mmu-miR-425-5p mmu-miR-186-5p
